# Lactose Degradation

Organism: Homo sapiens
Source: SMPDB, Enrichment Map gene sets

Genes (12):
ATP1B3, ATP1A3, ATP1A1, ATP1A2, LCT, ATP1B2, SLC2A2, FXYD2, ATP1B4, SLC5A1, ATP1A4, ATP1B1

Identifier: SMP0000457
